Set: Human adenovirus 16 peripentonal hexon associated protein IIIa precursor (gene: L1)
Species: Homo sapiens
Database: Enrichr library Virus-Host PPI P-HIPSTer 2020
Set type: human proteins that interact, or are predicted to interact, with a virus or viral protein
Resource: http://phipster.org/

Genes (21):
- APP (amyloid beta precursor protein)
- ATM (ATM serine/threonine kinase)
- BAG3 (BAG cochaperone 3)
- BRCA1 (BRCA1 DNA repair associated)
- CTNNB1 (catenin beta 1)
- EP300 (EP300 lysine acetyltransferase)
- ESR1 (estrogen receptor 1)
- GRB2 (growth factor receptor bound protein 2)
- HSPA4 (heat shock protein family A (Hsp70) member 4)
- SFN (stratifin)
- SRC (SRC proto-oncogene, non-receptor tyrosine kinase)
- STAT1 (signal transducer and activator of transcription 1)
- STAT3 (signal transducer and activator of transcription 3)
- TRIM28 (tripartite motif containing 28)
- UBC (ubiquitin C)
- YWHAB (tyrosine 3-monooxygenase/tryptophan 5-monooxygenase activation protein beta)
- YWHAE (tyrosine 3-monooxygenase/tryptophan 5-monooxygenase activation protein epsilon)
- YWHAG (tyrosine 3-monooxygenase/tryptophan 5-monooxygenase activation protein gamma)
- YWHAH (tyrosine 3-monooxygenase/tryptophan 5-monooxygenase activation protein eta)
- YWHAQ (tyrosine 3-monooxygenase/tryptophan 5-monooxygenase activation protein theta)
- YWHAZ (tyrosine 3-monooxygenase/tryptophan 5-monooxygenase activation protein zeta)
